# primary pigmented nodular adrenocortical disease 1

Organism: Drosophila melanogaster
Source: Alliance of Genome Resources disease annotations
Evidence codes: IEA electronic annotation

A primary pigmented nodular adrenocortical disease that has material basis in heterozygous mutation in the PRKAR1A gene on chromosome 17q24.2.

Associated genes (1):
- Pka-R1 (Protein kinase, cAMP-dependent, regulatory subunit type 1): implicated via orthology, IEA based on PRKAR1A (Hsa)

Identifier: DOID:0070546
Synonyms: adrenal Cushing syndrome, due to PPNAD1; Adrenocortical Nodular Dysplasia, Primary; Pigmented Micronodular Adrenocortical Disease, Primary, 1; PPNAD1
Parent terms: is a autosomal dominant disease; is a primary pigmented nodular adrenocortical disease
